# gamma-catenin binding (GO:0045295)

Organism: Homo sapiens
Source: miEAA, GO Annotations indirect mature

microRNAs (257):
hsa-let-7a-5p hsa-let-7d-5p hsa-miR-1-3p hsa-miR-1-5p hsa-miR-103a-2-5p hsa-miR-106a-5p hsa-miR-106b-5p hsa-miR-10a-5p hsa-miR-10b-5p hsa-miR-122b-5p hsa-miR-124-3p hsa-miR-1244 hsa-miR-125b-5p hsa-miR-1276 hsa-miR-1277-5p hsa-miR-128-3p hsa-miR-1283 hsa-miR-129-5p hsa-miR-1298-5p hsa-miR-1303 hsa-miR-1305 hsa-miR-130a-3p hsa-miR-130b-3p hsa-miR-1323 hsa-miR-133b
hsa-miR-135a-5p hsa-miR-135b-5p hsa-miR-138-5p hsa-miR-142-3p hsa-miR-145-5p hsa-miR-148a-3p hsa-miR-148a-5p hsa-miR-148b-3p hsa-miR-148b-5p hsa-miR-149-5p hsa-miR-153-5p hsa-miR-155-3p hsa-miR-155-5p hsa-miR-15a-5p hsa-miR-15b-5p hsa-miR-16-5p hsa-miR-17-5p hsa-miR-186-3p hsa-miR-186-5p hsa-miR-190a-3p hsa-miR-190a-5p hsa-miR-190b-5p hsa-miR-192-5p hsa-miR-193a-3p hsa-miR-193b-3p
hsa-miR-194-5p hsa-miR-195-3p hsa-miR-195-5p hsa-miR-197-3p hsa-miR-199a-5p hsa-miR-200b-3p hsa-miR-200c-3p hsa-miR-200c-5p hsa-miR-203a-3p hsa-miR-204-5p hsa-miR-205-5p hsa-miR-208a-5p hsa-miR-208b-5p hsa-miR-20a-5p hsa-miR-20b-5p hsa-miR-21-5p hsa-miR-210-3p hsa-miR-211-5p hsa-miR-215-5p hsa-miR-216a-3p hsa-miR-216b-3p hsa-miR-217-5p hsa-miR-218-5p hsa-miR-221-5p hsa-miR-224-5p
hsa-miR-2278 hsa-miR-23a-3p hsa-miR-25-3p hsa-miR-26a-1-3p hsa-miR-26b-5p hsa-miR-27a-3p hsa-miR-27a-5p hsa-miR-27b-5p hsa-miR-28-5p hsa-miR-296-3p hsa-miR-299-3p hsa-miR-29a-5p hsa-miR-301a-3p hsa-miR-301b-3p hsa-miR-30a-5p hsa-miR-30c-5p hsa-miR-31-5p hsa-miR-3117-3p hsa-miR-3139 hsa-miR-3149 hsa-miR-3158-3p hsa-miR-3169 hsa-miR-3190-5p hsa-miR-3194-5p hsa-miR-32-3p
hsa-miR-32-5p hsa-miR-324-5p hsa-miR-328-3p hsa-miR-331-3p hsa-miR-335-5p hsa-miR-338-3p hsa-miR-33a-5p hsa-miR-340-3p hsa-miR-34a-5p hsa-miR-34c-3p hsa-miR-34c-5p hsa-miR-3606-3p hsa-miR-361-3p hsa-miR-3613-3p hsa-miR-3648 hsa-miR-3666 hsa-miR-3681-3p hsa-miR-3685 hsa-miR-3688-5p hsa-miR-371a-5p hsa-miR-371b-5p hsa-miR-373-5p hsa-miR-376a-2-5p hsa-miR-376a-5p hsa-miR-384
hsa-miR-3909 hsa-miR-3919 hsa-miR-3928-3p hsa-miR-3938 hsa-miR-411-5p hsa-miR-412-3p hsa-miR-421 hsa-miR-423-3p hsa-miR-4265 hsa-miR-4266 hsa-miR-4280 hsa-miR-429 hsa-miR-4290 hsa-miR-4295 hsa-miR-4296 hsa-miR-4297 hsa-miR-4311 hsa-miR-4322 hsa-miR-4418 hsa-miR-4435 hsa-miR-4494 hsa-miR-449a hsa-miR-449b-5p hsa-miR-452-5p hsa-miR-4524b-3p
hsa-miR-454-3p hsa-miR-4632-3p hsa-miR-4633-3p hsa-miR-4672 hsa-miR-4677-3p hsa-miR-4679 hsa-miR-4698 hsa-miR-4717-5p hsa-miR-4722-5p hsa-miR-4738-3p hsa-miR-4753-3p hsa-miR-4753-5p hsa-miR-4755-5p hsa-miR-4758-3p hsa-miR-4759 hsa-miR-4766-3p hsa-miR-4773 hsa-miR-4789-5p hsa-miR-4793-3p hsa-miR-4793-5p hsa-miR-4794 hsa-miR-485-3p hsa-miR-499b-5p hsa-miR-5006-3p hsa-miR-5007-5p
hsa-miR-5011-5p hsa-miR-505-3p hsa-miR-505-5p hsa-miR-506-3p hsa-miR-509-3-5p hsa-miR-509-5p hsa-miR-511-3p hsa-miR-513a-3p hsa-miR-513c-3p hsa-miR-515-3p hsa-miR-5193 hsa-miR-519a-3p hsa-miR-519b-3p hsa-miR-519c-3p hsa-miR-519d-3p hsa-miR-526b-3p hsa-miR-539-3p hsa-miR-539-5p hsa-miR-544a hsa-miR-548au-3p hsa-miR-548c-3p hsa-miR-5581-5p hsa-miR-583 hsa-miR-587 hsa-miR-590-3p
hsa-miR-592 hsa-miR-597-5p hsa-miR-603 hsa-miR-6132 hsa-miR-615-3p hsa-miR-616-5p hsa-miR-623 hsa-miR-627-3p hsa-miR-630 hsa-miR-6500-5p hsa-miR-6501-3p hsa-miR-651-5p hsa-miR-6510-5p hsa-miR-6516-3p hsa-miR-663a hsa-miR-664a-3p hsa-miR-664a-5p hsa-miR-6721-5p hsa-miR-6736-3p hsa-miR-6747-3p hsa-miR-6768-3p hsa-miR-6768-5p hsa-miR-6771-3p hsa-miR-6785-3p hsa-miR-6807-3p
hsa-miR-6809-3p hsa-miR-6827-3p hsa-miR-6832-3p hsa-miR-6836-5p hsa-miR-6849-3p hsa-miR-6852-3p hsa-miR-6858-3p hsa-miR-6874-3p hsa-miR-6874-5p hsa-miR-708-5p hsa-miR-7106-3p hsa-miR-7159-5p hsa-miR-744-5p hsa-miR-769-3p hsa-miR-7702 hsa-miR-7849-3p hsa-miR-8063 hsa-miR-8073 hsa-miR-8083 hsa-miR-8485 hsa-miR-877-3p hsa-miR-888-5p hsa-miR-891a-3p hsa-miR-891b hsa-miR-892b
hsa-miR-9-3p hsa-miR-9-5p hsa-miR-92a-3p hsa-miR-92b-3p hsa-miR-93-5p hsa-miR-935 hsa-miR-936
